Organism: Homo sapiens
Source: DSigDB
Evidence: kinase inhibitor profiling, GSK panel

Targets (2):
- FLT4 (fms related receptor tyrosine kinase 4): 14.46% of control activity at 1uM
- KIT (KIT proto-oncogene, receptor tyrosine kinase): 12.17% of control activity at 1uM

Compound: GW572401X
